GO term: 6-phosphofructokinase complex
Species: Dictyostelium discoideum
Database: Gene Ontology annotations
Description: A protein complex that possesses 6-phosphofructokinase activity; homodimeric, homooctameric, and allosteric homotetrameric forms are known.
Identifier: GO:0005945
Parent terms: is a transferase complex, transferring phosphorus-containing groups; part of cytosol
Aspect: cellular component
Evidence codes: IBA biological aspect of ancestor; IDA direct assay; IEA electronic annotation

Genes annotated directly (1):
- pfkA (hypothetical protein): part of, IDA PMID:7813455; IBA; IEA
